Organism: Homo sapiens
Source: Harmonizome dataset DisGeNET Gene-Disease Associations (part 1 of 2)
Set type: disease
Association: gene-disease associations curated from genetic association studies
Measurement: genetic association by data aggregation from genome-wide association and other genetic association studies

Genes (3852):
EIF4G1 FBL NOG LPXN DLG5 NELL2 STEAP3 CDKAL1 CST6 F2RL1 C1orf52 SOST BAG5 SLC13A3 RNF14 PLD1 FOLR1 CD9 VIP GFI1 CCR4 KCNK2 ZGPAT BAAT ANP32A
POLDIP2 ATF6 RABEPK CDY1 EGFR SGK1 PKD2 FSCN1 NCOA3 UBE2C NODAL RDH5 TMED7-TICAM2 PTGR1 PSAT1 KLRG2 GUSB DHRS7 SEC62 ACLY GABARAPL1 CSH1 SMN2 FRS3 E2F2
UGT1A3 A2M PKIB RNLS FGF2 IL17A USO1 ZBTB38 COPB1 MAL GPRC5A LIMK1 USP9Y XAGE1B WNT5A CCR9 STAT5B BICRA TLR10 IMP3 C1orf116 GCK SEMG1 FAM3C POM121
CXXC5 SOD2 UXT CD302 MCAT DNASE1L1 FXR1 ING2 DDIT4 RWDD4 LMTK2 AQP7 AFAP1 SMS XRCC3 TGFA GLS BRMS1L UGT2B28 TPD52 SAP30L PDZD2 RDX RXFP2 SOX11
FLVCR1 ARNT REG1A CDK12 GSTP1 CBX7 AMH SPAG11A ST14 PTPN1 ELK4 PPRC1 ODF4 CCL11 PRKAB1 PCSK9 CPOX SLC45A3 SCGB1A1 LAPTM4B UGT2B10 SRA1 MAP2K4 PRKD3 BAX
SCARA3 KLRK1 ASCL1 RND3 ALKBH5 TMEM135 EPHA6 ECI2 MED1 CARM1 TLN1 GPR31 CHD3 ELF5 PPFIBP2 ELOVL5 SERPING1 SERPINF1 IDH2 CLCN2 USP7 TENT5B LIMK2 HSF2 GATA2
ROBO4 GGTLC3 RING1 PLN BIRC5 MED28 IFI44 ITCH NUCB2 PCNA PRKCZ GTPBP10 HADHA PTGS2 IL4 PCYT1B LTA4H COMMD3-BMI1 TRIM13 MYCN FZD5 FGD4 FGFR4 QSOX1 CYB5R2
TCHP PARK7 PTTG1 REG3A ESRRA PAOX TOPORS UGT1A5 LIMA1 PHF8 DUSP3 NPR1 MED15 FLNB PGC RPL22L1 PTGES3 ZNF433 TNFRSF10C RAC2 TRPM7 CRY1 GJB2 RIDA ICA1
MT1M CUL4A ASXL2 OPN1SW LPAR1 GPNMB EREG NUDCD1 MRC2 GALNT4 NID1 HSPB1 MAPK1 FASTKD2 ODC1 INO80B WT1 ZNF366 BLTP2 SRPX MVD GRK2 FLNA FANCA CD40LG
VSIR LEPR EGLN3 EIF3B TRPV6 TNFRSF10A TAMALIN ZNF92 PNP PVR CCN6 WIPF1 ENPEP LRRC59 NT5E HNF4A UBR5 SEC23A ALKBH7 FGF23 EGLN1 TICAM2 CDCP1 TLCD3B CFHR3
RACGAP1 CDON GEM SH2B3 PRDM6 ATM PLK1 AFG2A TEX11 SSX2 CCR1 ARL8B MSMB PROM1 FOXP2 BHLHE22 GABPA DCTN4 MEOX1 UVRAG CD48 OPTN BATF2 CRISP2 TNFRSF12A
CDC20 RENBP SEMA3F TCTN1 HNRNPH1 ZNF322 CCN4 SRD5A1 GH1 SGTA DYNLL1 PLXNA2 ADA TP53AIP1 RET ARID4A RBP1 KNL1 TRIP10 FKBP5 IKBKB PPARG SLC5A8 ESM1 PNPLA2
STMN1 TBX2 KNG1 NEU1 RASA2 P2RY2 LEMD1 SPRED2 DHDDS GSK3A MYBBP1A AREG TEAD1 TRPC1 NEDD9 ID2 DAXX SFN DCLK1 XRCC4 STING1 GPLD1 BTNL2 PRAC2 CRYBG1
DESI1 TCN1 JUN BPY2 PFKFB3 DRG1 KMT2A GAPDH GJA1 SOCS3 NME1 MGAT4C GLO1 EIF5A2 SOCS1 SDCBP EYA2 KAT2B ERCC6 EEF1A1 CTNND2 RALY EEFSEC KLK3 ENDOD1
ST13 NEK6 DENR CRTC2 URGCP FOXC2 BRD8 TSPO TTF1 CLEC10A HIPK1 DNASE1 SET TSPY10 SPHK2 COX8A IL25 FGF7 RARRES1 CRK ALDH1A3 BRAF REPS2 SCN9A MTX1
SCTR NPM1 CD3E CYP1B1 CXCL5 ING3 FAM110B TNFRSF10D INTS7 RICTOR CSTA RAG1 EDEM3 TSPY3 AKAP1 CD274 DVL3 SFRP5 DAB2 IL7 MAPK9 RARRES2 TPR AMD1 FOXH1
PLA2G1B VCAN DUSP10 HSPBAP1 DEFB104A PTCRA POLR3G SLC52A1 TET1 ESS2 PDIK1L MLH3 FOXA1 HMGB2 SEMA6A MT1A SLC2A1 HTN1 ATP7B CHD1 RAB27A CHPT1 HTR3B FBRSL1 PHB1
RAB11FIP5 DLL4 CCT3 PRPF8 JAG1 KRT13 IFNA1 CYP3A5 SCO2 CD99 TBC1D3B CBX1 UGT1A9 PCDHB9 BIK ISG20 NPEPPS CD84 NCOA2 EAF1 PTK2 ERCC4 DHRS9 GAS6 RASAL3
EPAS1 SRD5A3 GLUL SHMT2 SRRM2 PCSK1 ICAM1 WDFY2 ECT2 TEX15 PLA2G10 SLC39A6 LRRC3B SHC1 MGLL IL17RD IL24 AKT1S1 SENP6 LDHC RGMA SLC7A11 FUS ARID5B SART3
ATF2 TLR1 NEURL1 SFRP4 CRIM1 SRF PAQR7 CASP9 LOC102724862 PXN VEGFA MRE11 RAP2A FKBP7 BMPR2 PRKAR1A MLST8 PITX2 NEK1 YTHDF2 HSPA9 CALCR HEY1 NKAIN2 CTNND1
FOXP1 CRYGD RPS6KA3 H4C5 TGFBI DIRAS3 RUNX2 PDLIM7 PSMB9 SIAH2 ERG IGFBP5 G6PD NBN MLPH MRI1 FLOT2 PAGR1 COL4A3 PCDHA8 MYH11 PIN1 UCN3 WNT10B CHKA
GZMB HNF1B MMP1 RAP1A FGFR1 ATAD3A RGSL1 JUND NWD1 BRD7 TMPO FCN2 SACK1F EEF1A2 LCN2 SYT7 PIM2 CCR6 SMN1 STS HDAC9 MTO1 POU4F3 KRT18 CTRL
TPM2 TRPM4 SULT1A1 APRT ITPR1 PLK3 BMP2 AGFG2 UGT1A1 BACH2 NECTIN2 CD82 NELFB SARM1 ACO2 ELL ASPM TMED10 ATRIP HDAC6 CANT1 ATG16L1 ASS1 FHIT SOX18
SEMA4B MYO1E ATG5 FGFR3 NCK1 UHRF2 CYP2C19 SGSM3 LGALS4 ZBTB7A PTPRS DKK3 RAD9A CUL4B RALGDS CSH2 CTSZ SV2B PCDH7 CYP3A4 ALOX12 CASP1 TNK2 ELOC SIX1
LRP2 S100B IL6R PRKCI CRX CREB3L4 SPON2 VHL KDM8 BCL10 CDKN3 CCS TNF PTPRN2 CLIC1 L1CAM AIMP2 LOC105375355 CD24 ABCC10 LAMB1 STK11 RXFP1 SLC44A4 NR5A2
ECE1 CIZ1 LRP1 TES IL12A CASP2 CCT4 RRAD IL2RA GJB1 XAF1 TNFRSF10B MUL1 CYP4F3 FRY STUB1 FLT1 TRAF4 BMX HP ZNF398 MAP3K20 DOC2A TRIM29 RIPK1
OAS1 SLC33A1 ASAH1 CYP2R1 KDM7A DDR1 KCNH2 BECN1 CASZ1 FGFR2 SLC7A10 RNF19A PRKCA CNOT8 ATL1 RPL31 PTGER2 VGF ARHGAP1 SKIL BACH1 TNFRSF1B MAN2C1 RPS6 ADH1C
SLC35B4 SERPINB6 C1QTNF3 SLC52A2 PARP9 GTF2H1 SFXN1 MMP2 FGF1 ENO2 IRF6 BRIP1 ENG MAGEA2 LMNB1 IL15RA NCOR2 KDM1A SMC3 BTK LARP1 LAMP1 SF3B1 NR3C2 PARP2
XAGE3 PRAP1 KDM6B MCM8 CLEC3B EGLN2 CYP11A1 PIAS1 SLPI CDK9 RNASE3 SPP1 CGB5 TRPS1 HSPA2 BCL2L1 HNRNPK ATP5F1B EIF3H USP9X SETD7 WNT7A NCAPH ENPP1 FUT7
CSF1R TAGLN CLDN8 PIM3 HRAS NT5C3A FGF10 AKAP12 HACD1 JAK2 EHF NQO2 VWCE GAB1 TACC2 IFIT5 CTCF HOXA13 INF2 MZF1 FTH1 CCL19 EIF1 RNASEL EFNB1
HSD17B2 TMEM41B MBTD1 E2F4 PCBD1 NTS HSPB8 H2AX RARA FCGR2A ENDOG SMR3B FGF8 FZD8 ADIPOR2 SYBU YWHAQ GSTM2 USP10 CDH11 UGT1A8 HUWE1 HBP1 PRKAA1 FLI1
MTOR MSH3 SERPINF2 KHSRP GSK3B CUZD1 GFRA1 PINX1 SNCA DAPK3 FRAT1 GAGE12B NINL M6PR SENP1 NUCLEOLIN ATP6V0C TRAF1 ADRA2B IGFBP3 FBXW11 SAA1 FLRT2 SELE TDRD1
RAD23B TRIM59 TK1 APP APC RAB3GAP1 ANO7 PLG SMURF2 CSNK2A2 FUT8 FOLH1 NQO1 CEACAM5 TNFRSF25 DUSP5 RNF2 CDK4 DEK CCN3 CACNA2D3 IL23A RBM3 CRYBB2 DPT
ERN1 SPAM1 MICA MT1X TLK2 ARHGEF5 NFATC1 SNPH MAG OPN1LW SIRT2 APOL3 CDC27 PTPRF NAAA GCLC LRATD2 PDS5B PYCR1 EPOR MB MRPL58 FGF12 CBLL2 JTB
DPYSL5 PDE4A ITGA4 CERS2 CD226 ANPEP MMP7 PTOV1 IKZF5 ADAM28 RNASEH2C HGF ATF3 SRR TCF21 MYSM1 MCAM TFAM MICAL2 IL4R CADM4 ELOVL3 MT2A TRAF6 TSPAN13
DNM2 SLC2A12 SPRY2 STK24 DLL3 IGFBP4 ZIC2 COMMD3 TLE5 HYAL1 CCL21 DDOST TSPAN8 HPN HDAC4 IL10RA SUOX AKT1 ANXA7 BHLHE41 CA9 SSRP1 UCHL1 CDC25B PPM1A
MRGPRX3 CPNE1 LCK LDLR CDK5 GAGE12G SAG LANCL1 CTNNBL1 STAT1 MBD2 ATR SLC16A4 FASLG CARMIL3 MAP2K1 STC2 SGK3 CCNE1 RAD51 IL17D NEU3 SLC30A4 BMS1 KCNN4
ALOX5 SSTR5 PTP4A1 PSPH ABHD2 STK4 PAX2 ANXA1 SMYD3 SMPD1 OBP2A ZNRD2 TP53I3 ZKSCAN3 USP44 NOL3 ATG12 KDM6A SARDH AGR2 NOS2 TAFA4 IL13 RPL29 COL12A1
ANG NR0B1 PKD2L1 PTPRC LPCAT1 HOXC8 IL6ST B3GAT1 ID1 KLK1 UBTD1 DNM1L ROCK1 MID1 RBP4 H4C11 PYGO2 ARHGEF7 STARD3 RUNX1 MYDGF BIRC6 MAP4K4 H4C9 KRT19
TRPC3 CCNA1 OR51E1 HJURP TLR6 MCL1 UGT1A6 ADRA1D RAB27B PSG8 RFX7 ACTR2 MXD1 GRB10 MYO5A FLT3 SLC25A21 GLI3 LEF1 CCNE2 NPY MFN1 PF4V1 CHI3L1 CNN2
TRIB2 NR0B2 GRN MARK2 FGF9 IL17RC MAP3K1 CCNK SLC26A8 ABCG4 NUP153 ABHD5 PDCD1 PICK1 HPS5 PCBP4 EMD DMBT1 AKAP13 ADAM8 NOP53 TNFRSF11A MAGEA2B CREBRF ZNF783
B3GNT2 ALPL JAZF1 PRKDC MSH5 RNF40 ATP6V1F SCRIB SPINT1 CYP27A1 LARGE2 AFM CEACAM1 XRCC2 KCTD11 RGS17 KRIT1 PAX6 PODXL IL1A CETN1 PDLIM4 BHLHE40 HSD17B3 RTN4
HDGF EIF2AK2 S100A9 ATF4 PBRM1 MACROH2A1 TBXA2R DDR2 CDC25A NIBAN1 TMED7 TUBA1B PLAUR MSC GPR158 TTK UBE3A SHBG HSPA8 PTP4A3 CUX1 PLA2R1 FHL5 DDX3X KLRC4-KLRK1
BLTP3A ALPI HOXD10 LAMP2 PHF21A NR2C1 ADIPOR1 PMAIP1 XRCC1 SNAI2 SPOP NKX3-1 TRPV1 IRS1 PTPN7 MLIP TMED9 OVOL2 SRC PON1 KAT2A DPYSL3 THADA CGA GGNBP2
EXO5 GATA1 MMP14 CDKL1 KIF18A PELI1 CREB5 RAB23 LAT PLPP4 NCR1 CXCL9 CFL1 TRPA1 SMARCA1 CNTN1 HOOK2 QKI CDCA7L RCC1 ADRB2 DLX1 PLAT ALKBH1 PAWR
TBX5 MX1 GEN1 CXCL17 CYP3A43 CTBP2 EPO GIPC1 CD81 MSH2 GHRL CCND2 F2RL3 RNGTT CAD SFRP2 ROCK2 CTSB ATN1 LPIN2 NUMBL PPP2R2C KLK2 FBXL4 PDE4D
USP1 TMSB15B LGR4 CXCL13 INPP4B TUBB4B STEAP2 FZD7 PEBP4 CTBS TMF1 HES5 RNASEK ETV1 MEAF6 KLF8 PRMT5 NUP62 ELOVL7 EZR HES1 CEACAM6 CDKN1B CCND1 ESR2
SCARB1 GPR162 ELAC2 DBN1 CYP2E1 ONECUT2 DYM MACIR MIIP RPP14 GNA13 ITGA9 ADAMTS1 GCOM1 RBBP8 TNIK MAPK8 EMB PRKACA PROS1 NAA10 ATG7 CKAP4 AJUBA SEC14L1
SPANXA2 PA2G4 SLC36A1 SPMAP2 E2F8 TTC7A COL6A1 USP14 CNPY2 NUMB ITGAV JMJD1C SSTR1 MLXIP DPP4 SMC2 CCN1 SMAD2 ULK2 APOA1 ITGA6 MTFMT PAICS CDCA5 BMP7
BMPR1B ASB2 PAX5 CDK6 ADM ZNF660 ECM1 USP2 KIFC1 MDM2 CCL25 ACKR3 ZWINT TOR1A NLRP12 TRA2B NR3C1 PANK2 CSF3 CYP2B6 COBLL1 ZNF875 RNASEH2B ATP5F1A NKX2-5
PRKAA2 ORAI1 CAMP KPNA6 ATAD2 PRDX1 FGF6 RBBP5 TKTL1 ZNF217 SDHAF2 POU5F1 FAP SRPX2 AQP1 LIF KLK4 RAPSN USHBP1 RAD21 IRAK1 PGR TLE3 CDT1 P3H4
OAS2 PSMA1 CAVIN1 MARCHF6 LIFR TRIM68 TBPL1 CCDC181 POU3F3 HOXA1 LYPLA1 PSMB5 GPC3 NEDD4 TBX15 ITGBL1 EFNA5 AGFG1 CD34 EPHX2 BCL2 HPR HLA-A DPYS CAPNS1
SOCS2 HNRNPA2B1 ROBO2 ARHGAP21 REST IFNL4 PAQR3 TGFB1 CDK2AP1 GTF2H3 HLA-B GNRH2 ADAM9 H4C15 MLXIPL UGT1A4 FADD ZBED1 SCIN SLCO1B3 EPHA3 APEX1 UBE2T POLI DAB2IP
CDKN1A RBAK FOXD1 NFKBIA XPO5 NLRP1 UPF1 PEBP1 GNRH1 CAP1 RAN APOBEC3A_B GCNT1 CYP39A1 FOXM1 DIDO1 TRIM37 MYO1C DOHH SKA3 OBI1 FARP2 CDK2AP2 FEN1 TNC
TPX2 SPAG5 EVX1 HSD17B6 CTSH SIGLEC7 PAK6 TFPI CMIP SERPINA3 IL9 APOE ASCC1 ACOXL TRIM8 SEMA3B SAMD5 KCNH8 DNAI1 RUNX3 NPAS2 SERPINB2 CD38 ATAT1 GBX1
NEK3 TRAF5 LASP1 PRG2 AURKA TCAF1 PDGFD PPP3CA NR1I3 SERPINA2 GPSM1 REN BMI1 FOXA2 KMT2D NRBP1 PKHD1 RLN2 MRC1 VCAM1 HMMR FSHR GSTT1 TFRC HSPA1L
ATP2A3 ICAM4 VASH1 TANC1 DACT2 E2F3 TNS4 ITGB3 NTRK2 UBXN11 MARCO EPS8L3 GTF3A CCL2 AKT3 CAMKMT PDCD1LG2 APOBEC3A TMEFF2 GAGE7 XIAP LMCD1 PSMD7 POTEF VSIG4
APMAP STXBP3 ZNF143 ARRDC3 TUG1 EPHA2 RPS27A BGN STX6 TRIAP1 ARHGEF2 SND1 BMPR1A MMEL1 TBC1D3C GHR INHA SPG21 ASF1B GRK3 TPT1 ETV2 CENPA TMBIM6 SLC35G1
ERGIC2 SEPTIN6 SYT1 KLLN KPNA2 SRPK2 DSC2 SELENOK PTGER4 FLNC SULT2B1 PDCD10 SYNPO2 RPS7 MT-ATP6 GTF2H5 RYK NDC80 MAGEA3 CAT RGS12 FSTL1 NEU2 KAT6B AGMO
BACC1 PAM MST1R TAP1 RBX1 SLC2A3 LONP1 ORAI3 NKX2-1 UBIAD1 GSR PTX3 FAM13C ANXA5 AGO2 IL16 PROX1 VKORC1 PAGE1 TSPAN7 AXL HDAC1 OPCML SNRNP70 IFNA13
FCGBP GPR4 PARM1 E2F1 PPP2R2A MIEN1 WDTC1 USP22 AKR1C2 CDK19 SLCO2B1 UBE2V1 SERPINI1 CDC5L ARHGAP24 CBX5 MAK16 ARIH1 RFX6 ERBB2 FBXO8 PSMA5 GADD45G RAB25 SEMA4F
SLC30A1 ST3GAL1 CAPG PARP1 QRFPR EZH1 HAGH DSG2 GADL1 SMARCAL1 PTGES2 PLAU IL5 KLB TEP1 DCN WWP1 MEN1 ZNF860 TRAM1 MAP3K8 ILK TAL1 ESCO1 PPP5C
HNF1A MAGEC1 CALM2 KLK14 DVL2 CALM1 GC RPGR TBC1D3 PER3 KLK5 ACP4 RABGEF1 BRS3 IL11 DLEC1 ABL2 SQSTM1 POTED CCHCR1 BCO2 PDGFRB NNMT CDK8 GAD1
TLR4 DGKK HRK PSMD9 ABCC2 RHPN2 POU2F1 HGFAC FUT6 SLCO1A2 POU4F1 PDPK1 SPANXB1 HSPA1B PDGFB MTHFD1 NEUROD1 ADSL HSD3B2 POP5 GLYATL1 ERBB3 STIM1 RRBP1 PYCARD
TMEM45B DNTT FZD4 KLK11 PRKN FSD1L NR4A1 DGAT1 VDAC1 EMP1 XBP1 GLCE FOSB MITF TGFB2 ETV6 CD163 CD14 CENPF NSD2 CCNB1 LTA IFIT3 ATXN2 CEMIP
MT1F S100A7 VAPA CLDN4 IGFBP6 MAP1S EIF3L SPG7 YWHAH PYDC2 KRAS GGCT EPB41L4B OSR1 RHOBTB1 WNT7B SRM EBF2 ABCC4 H4C13 CRH PMS1 ZNFX1 PPP1R12C SLC1A4
YIPF6 BBS2 KDM5C CRP TNFSF10 KIF22 SOX2 COL23A1 SSX2B CD59 CDC50A IAPP CYP19A1 HSPA6 RAB6A BTG3 MALT1 FAS KDM5D GAL3ST2 ADRM1 CDO1 MRGPRX4 SPRED1 RNF7
FOXP3 SMC1A NXF1 CLOCK ITGA3 NOS3 SEL1L ISYNA1 OR51E2 HMGN5 DVL1 GATA3 SOD1 PCLAF MGAT5 TGFBR2 VIPR2 RPL13 PPARD PRM3 CASP10 CADM1 BCL11A TAC1 SCN1A
GPX1 S100A16 KLRB1 NUF2 ST3GAL3 MUC5B TRIB1 SHMT1 OGG1 BTG2 EPHB4 HLA-DRB1 VEGFB HK2 DUSP22 MTSS1 CALM3 AKR1B10 ACTL6A TMPRSS13 TBATA ZFX CYP1A2 STYK1 TBX1
NOTCH4 MINDY4 GDF2 VAMP3 SORD CTDSPL EDNRB F11R CLU GALNT3 FGF17 PSAP XPNPEP2 EFNA2 MAN2A1 OMP PBK AFAP1L2 SLCO2A1 PEX6 CXCL12 CYBB DDIT3 TMOD4 IFNL3
EPHX3 PCK2 BCR SKA1 SMAD3 PGK1 B2M TSPYL5 ACR ASPN GSTM1 CDC25C AMACR CDY1B CDC6 LMTK3 HBEGF STAG1 PLK4 PCBP1 NBL1 SERPINA5 CENPE GOLPH3L FTO
NLRP3 CXCR3 FXYD3 IDO1 GADD45GIP1 CFTR HMGB1 NPL DLST ABCC5 LGMN CAPN2 CAMKK2 SPINK1 ZEB2 CNNM1 LARP4B ABCB1 ACSL4 GGPS1 CLGN RMDN2 TIMP1 BCL2L14 PSG1
GAGE12D PCNT CMA1 WRN IRF7 ZNF410 PIP MTRR NAIP TXNDC9 PCYT1A CD47 GADD45B HMOX1 GGH PLXNB1 RCN1 F9 HPGDS SCAF1 MAP2K7 ST6GAL1 MDM4 NEK10 ALAS1
KLF2 STIP1 ADAM19 FER ALDH3A1 APBB3 TLR8 HSPG2 ULK1 GSN H4C6 BNIP2 MAPKAPK2 CALCA PRMT6 TIMP2 ADGRE5 PTPA MLC1 PTBP1 FABP4 SERPINB1 IL10 PKNOX2 TGM1
CCL27 HSF1 NCOA4 PPP1R2C GPS2 NOB1 CAMTA1 CBX3 EP300 FKBP9 RARG TRIM31 SLC2A9 CDK7 VGLL3 SIDT1 ATRNL1 SOAT1 SCARB2 VIM SLC16A7 AICDA ZNF185 HSP90AA1 HEPACAM
TNFRSF1A ELAVL1 BTG1 CTTN ADAM10 FBP1 RAB3B HDAC3 PPP1R2 PPP1R14A DKC1 KIR3DL1 FOXQ1 RPE65 KRT8 FZD1 USP25 F2R ATP12A RERE KIF20A GHRHR MDC1 SAT1 TTPA
SOX10 SORBS1 ZBTB46 HNRNPC PTPN13 CD33 FDPS FUT1 PTK6 SFTPA2 IPO7 CDC42 TFPI2 MFN2 GSTK1 SLIT2 EGF ALAD GFAP LGALS8 IRF9 LCT MAT1A TERF2IP GAST
SLC39A4 RPSA BLM RASSF10 PPP1CB HEXIM1 MRPL28 TMEM17 THOP1 CD177 KIF14 EHBP1 FLT4 BMP6 OPRPN DNMT3B USP39 CDK14 ALDH1A1 ITGA2 NRG2 SNRPN LPAR3 HADHB SUCLG2

Gene list: Prostate Carcinoma
A prostate cancer that has_material_basis_in abnormally proliferating cells derives_from epithelial cells. (Human Disease Ontology, DOID_10286)
Link: https://www.disgenet.org/browser/0/1/0/C0600139
